Set: LCP2
Species: Homo sapiens
Database: Harmonizome dataset Pathway Commons Protein-Protein Interactions
Description: lymphocyte cytosolic protein 2 (SH2 domain containing leukocyte protein of 76kDa). SLP-76 was originally identified as a substrate of the ZAP-70 protein tyrosine kinase following T cell receptor (TCR) ligation in the leukemic T cell line Jurkat. The SLP-76 locus has been localized to human chromosome 5q33 and the gene structure has been partially characterized in mice. The human and murine cDNAs both encode 533 amino acid proteins that are 72% identical and comprised of three modular domains. The NH2-terminus contains an acidic region that includes a PEST domain and several tyrosine residues which are phosphorylated following TCR ligation. SLP-76 also contains a central proline-rich domain and a COOH-terminal SH2 domain. A number of additional proteins have been identified that associate with SLP-76 both constitutively and inducibly following receptor ligation, supporting the notion that SLP-76 functions as an adaptor or scaffold protein. Studies using SLP-76 deficient T cell lines or mice have provided strong evidence that SLP-76 plays a positive role in promoting T cell development and activation as well as mast cell and platelet function. [provided by RefSeq, Jul 2008] (NCBI Entrez Gene Database, 3937)
Link: http://www.ncbi.nlm.nih.gov/gene/3937
Set type: interacting protein
Association: protein-protein associations from low-throughput or high-throughput protein-protein interaction data
Measurement: association by data aggregation

Genes (260):
ABI1, ABI2, ABRAXAS2, ADAP1, AKT1, AKT2, AKT3, APC, APP, ARAP1, ARAP3, ARF6, ARHGEF4, ASAP1, AXL, B2M, BABAM2, BCR, BLNK, BRK1, BTC, BTK, CAD, CBL, CD19,
CD22, CD247, CD28, CD2AP, CD3D, CD3E, CD3G, CD4, CD80, CD86, CD8A, CD8B, CDC37, CDC42, CEP43, CLNK, CLPX, CNOT1, CNTRL, CPSF6, CRK, CRKL, CTTN, CUX1, CYFIP2,
CYTH1, CYTH2, CYTH3, DARS1, DNM2, DNM3, DOK1, DYNC1H1, EGF, EGFR, EP300, EPS8, ERBB2, ERBB3, ERBB4, EREG, FCER1A, FCER1G, FCGR1A, FCGR2A, FCGR3A, FER, FGF1, FGF10, FGF16,
FGF17, FGF18, FGF19, FGF2, FGF20, FGF22, FGF23, FGF3, FGF4, FGF5, FGF6, FGF7, FGF8, FGF9, FGFR1, FGFR1OP2, FGFR2, FGFR3, FGFR4, FRS2, FUS, FYB1, FYN, GAB1, GAB2,
GNB1, GNB2, GNB3, GNB4, GNB5, GNG10, GNG11, GNG12, GNG13, GNG2, GNG3, GNG4, GNG5, GNG7, GNG8, GNGT1, GNGT2, GRAP2, GRB2, GSN, HBEGF, HCK, HLA-A, HLA-DPA1, HLA-DPB1,
HLA-DQA1, HLA-DQA2, HLA-DQB1, HLA-DQB2, HLA-DRA, HLA-DRB1, HLA-DRB3, HLA-DRB4, HLA-DRB5, HLA-E, HRAS, HSP90AA1, HSPG2, IGHE, IGHG1, IGHG2, IGHG3, IGHG4, IGKC, IGKV1-5, IGKV4-1, IGLC1, IGLC2, IGLC3, IGLC6,
IRS1, IRS2, ITK, ITPR1, ITPR2, ITPR3, KDR, KIT, KITLG, KL, KLB, KLRC2, KLRD1, KLRK1, KRT33A, KRT36, LAT, LAT2, LCK, LRRFIP1, LRRK1, LYN, MAP3K1, MAP3K7, MAP4K1,
MAP4K3, MS4A2, MTOR, MYO18A, NCK1, NCK2, NCKAP1, NCKIPSD, NRAS, NRG1, NRG2, NRG3, NRG4, PAG1, PAK1, PAK2, PDGFA, PDGFB, PDGFRA, PDGFRB, PDPK1, PIK3AP1, PIK3CA, PIK3CB, PIK3CD,
PIK3CG, PIK3R1, PIK3R2, PIK3R3, PIK3R5, PIK3R6, PIP5K1A, PIP5K1B, PIP5K1C, PLCG1, PLCG2, PRAM1, PRKCQ, PSTPIP2, PTPN11, PTPN23, PTPN6, PTPRA, PTPRC, RAC1, RASA1, SGK1, SH2D2A, SH3GL2, SHB,
SHC1, SKAP2, SOS1, SRC, STAM, STAM2, SYK, TEC, TFG, TRA, TRAC, TRAT1, TRB, TRBC1, TRBV12-3, TREM2, TRIM24, TXK, TYROBP, UBASH3B, UBC, UBR4, USP8, VAV1, VAV2,
VAV3, VEGFA, WAS, WASF1, WASF2, WNK1, YBX1, YWHAZ, ZAP70, ZMYM2
